regulation of germinal center formation
Bos taurus, Gene Ontology annotations

Any process that modulates the frequency, rate, or extent of germinal center formation.

Identifier: GO:0002634
Parent terms: is a regulation of adaptive immune response based on somatic recombination of immune receptors built from immunoglobulin superfamily domains; is a regulation of anatomical structure morphogenesis
Regulates: regulates germinal center formation
Child terms with annotated genes: negative regulation of germinal center formation (2)
Aspect: biological process
Evidence codes: IEA electronic annotation; ISS sequence or structural similarity

Genes annotated directly (3):
- MEF2C (myocyte enhancer factor 2C): involved in, ISS
- TNFAIP3 (TNF alpha induced protein 3): involved in, IEA
- RC3H1 (ring finger and CCCH-type domains 1): involved in, IEA

Further genes annotated to more specific terms (1):
- FOXJ1 (forkhead box J1)
